Organism: Homo sapiens
Source: Harmonizome dataset TargetScan Predicted Conserved microRNA Targets
Set type: microRNA
Association: target gene-microRNA associations predicted using conserved miRNA seed sequences
Measurement: association by computational motif search

Genes (297):
COL4A1, EIF4G1, CSMD2, SAR1B, MGAT4A, ENTHD1, CRMP1, GABRB3, SETD1B, HNRNPA0, FUT9, PEX26, XYLT1, HMGB2, CCDC175, ARPP21, TPST2, DDX21, UBE2R2, GAP43, NRK, CCDC191, ZDHHC15, KLHL2, ERN2,
CALML4, NBEA, MXD3, CTXN2, SPIN1, UBE2W, PRELID1, LMAN1, RREB1, TRPS1, TOR1AIP2, SERINC1, USP9Y, ATXN1, VTCN1, ICA1, MAPK13, NAALADL2, TUSC3, TNFSF4, RCOR1, HOXA9, CAB39, SLC10A2, TTC7B,
SEMA6A, LEAP2, CA5B, ATP6V1G1, CCNG1, DIP2B, EYA4, NSD1, UNKL, AP1S3, CCDC81, SLITRK1, NKAPD1, PDE9A, MAB21L1, HNRNPUL2, RBMS3, NNT, PDPK1, LPAR1, PAPOLB, MEX3B, GCSH, PTPRD, ACVR1,
ZNF510, RAB39B, RERG, STX6, ZNF706, MIMS2, SKAP2, C21orf91, ZDHHC2, KCNG3, CYCS, HERC4, ZNF780B, RNF115, DISC1, PCGF3, SNAP23, PABIR1, ROR2, CYB561, CCDC85C, IGSF11, CFAP251, DCLK1, LMO7,
ERBB4, CEP70, NANOS1, ARL1, ANKRD40, ZC3H4, ARPP19, TIMM23, N4BP2, APPBP2, METTL9, ATP1B4, KIF20B, IRF2BPL, PHLPP2, SYN2, YWHAB, TSPYL4, ARID2, TRAPPC6B, PXN, TMEM170B, SMCHD1, FOXK2, MRPL30,
CDV3, HNRNPU, PPM1D, ZNF322, PDAP1, TCF7, MYCBP, RNF5, UBXN4, CYP26B1, SRSF1, RNF11, RBM18, EHF, FAM20C, NF1, PDZD2, WNK1, NOVA1, ZNF594, LEMD2, CHL1, BMP3, NCKAP1, TAF1,
CDK13, SECISBP2L, ANGPT2, ERG, ALG9, PPP1CB, DDX3X, UST, CDH5, DIS3, TMPO, RAB5C, FBXL14, MOB3B, LSM12, LINC02860, FAM8A1, BACH2, PTPMT1, GALNT2, SCRT1, SLC26A9, FAT2, SHMT2, SRSF3,
LRP8, FUT8, KIAA1671, MICAL2, ZNF543, ULK2, ABCA1, MINK1, DONSON, SETD7, EFEMP1, RSAD2, TXLNG, FKBP3, ZFP14, GALNT13, GAPVD1, BIRC6, PGF, RBM19, TP53INP1, CX3CR1, RNF4, SEC22A, KLF3,
NUMBL, UBE2L3, TFEC, CYRIA, HTR2C, NFYB, PAX6, TNFRSF11B, CREBBP, RPTOR, RALBP1, NFAT5, CYP19A1, SLC7A11, GID8, SNX18, GLUD1, USP9X, TEP1, MRO, QKI, CNOT6L, WWTR1, BPTF, TSPAN3,
STARD13, KPNA1, SERBP1, CYB5B, CILK1, CREBRF, AAK1, PRRG4, ALS2, GPX8, TARDBP, CLTC, ERC1, PEX5, USP15, ZXDC, TXLNB, LPP, SSR1, MEX3A, MICOS10, ZNF250, DCP2, SAMD12, SGCB,
NOTCH2NLA, RPRD1B, RRP15, TNFSF15, MBNL3, ROBO2, CACNA1C, SCML4, HELZ, FOXN3, CUL3, TBC1D30, JADE1, EXOC5, DCX, AEBP2, RLIM, SYNCRIP, PEG10, MKLN1, NFIB, RAP1GAP2, BTG1, CUX1, TMEM26,
RAB6B, RAB22A, ENAH, DCP1A, VPS13C, NT5C2, CLIC5, USP46, KLF13, ARK2N, CCDC71L, TRIM67, LIN54, KCTD7, TSHZ2, LYRM2, KITLG, UNC5D, GIGYF2, SPRY3, GSK3B, IL17RD

Gene list: hsa-miR-4452
Link: http://www.targetscan.org/cgi-bin/targetscan/vert_70/targetscan.cgi?mirg=hsa-miR-4452
